Gene list: abnormal granulocyte number
Species: Mus musculus (genes given as human orthologs)
Database: Harmonizome dataset MPO Gene-Phenotype Associations
Description: an anomaly in the number of leukocytes that have abundant granules in the cytoplasm, including basophils, neutrophils, and eosinophils (Mammalian Phenotype Ontology, MP_0020201)
Link: http://www.informatics.jax.org/searches/Phat.cgi?id=MP:0020201
Set type: phenotype
Association: gene-phenotype associations from phenotyping studies of knockout mice
Measurement: association by various assays depending on phenotype

Genes (311):
ABCB1, ABCG1, ACVR2A, ADGRE5, AGR2, ALOX15, AMPD3, ANK1, ARHGAP15, ARHGEF4, ARHGEF5, ARID4A, ASXL1, ATP6V0A1, ATP7B, B4GALT1, BACH2, BAG3, BCL2L11, BCL6, BCL6B, BCR, BHLHE41, BMAL1, BTK,
C3, C3AR1, C4A, CAMP, CCL11, CCL13, CCL3L3, CCR1, CCR2, CCR3, CCR4, CD101, CD19, CD300A, CD34, CD40, CD44, CD47, CDH5, CEBPA, CEBPE, CERK, CHRNA7, CISH, CLCA1,
CLEC4E, CMKLR1, CNN2, CPA3, CR2, CREBBP, CSF1, CSF1R, CSF2RB, CSF3, CSF3R, CTNNB1, CTSE, CXCL6, CXCR2, CYP1A1, DCC, DIAPH1, DIDO1, DSG3, DUSP1, E2F4, ELMOD1, EP300, ESR2,
F3, FAS, FASLG, FASTK, FBN1, FCER1A, FCGR2A, FES, FHIT, FLT3, FLT3LG, FOXN1, FOXP3, FUT4, FZD9, G6PC3, GAB2, GADD45A, GALC, GALNT1, GATA1, GCNT1, GCNT4, GFI1, GFUS,
GIMAP1-GIMAP5, GNAI2, GNMT, GPC2, GPRC5C, GSE1, GSN, GSX1, HAX1, HCK, HDC, HMGN5, HPRT1, ICAM1, ID1, IER3, IFITM1, IFNB1, IFNG, IKZF1, IL10, IL13, IL13RA1, IL17A, IL17RA,
IL17RB, IL1R1, IL21R, IL22, IL23A, IL25, IL2RB, IL2RG, IL33, IL33R, IL36R, IL36RN, IL4, IL4R, IL5, IL5RA, IL6ST, INPP5D, IRAK3, IRF8, ITGAL, ITGAM, ITGB2, ITGB7, JAK2,
JAK3, JAM3, KDM5A, KERA, KISS1R, KIT, KITLG, KMT2A, KMT2E, LAIR1, LAT, LCN2, LDHA, LEPR, LGALS3, LIF, LMO2, LTB4R, LTBR, LUM, LYN, MAP3K14, MDM2, MEFV, MFAP5,
MGAT4B, MIF, MIR223, MITF, MMP9, MRC1, MSI2, MTHFD1, MTOR, MXD1, MYB, MYD88, MYL12A, MYSM1, NAMPT, NCKAP1L, NDST2, NEDD4L, NFATC2IP, NFKB2, NFKBIA, NLRP12, NLRP3, NOD2, NOS2,
NPM1, NQO1, NQO2, NRAS, OED, OTUB2, PIK3C2A, PIK3CD, PIK3CG, PILRA, PITX3, PLA2G10, PLAC8, PLCD1, PLEKHG1, PLSCR1, PML, POMT1, PREX1, PRF1, PRKCD, PRKDC, PRSS50, PTCH2, PTGDR2,
PTPN11, PTPN6, PTRH2, RAB27A, RABGEF1, RAC2, RAF1, RAG1, RAG2, RBP1, REL, RELA, RELB, RIC1, RIGI, RIOX2, RUNX2, SAMD9L, SELE, SELP, SELPLG, SERPINB1, SERPINB2, SERPINE1, SETMAR,
SFRP1, SFTPD, SGPL1, SH2B3, SHARPIN, SIGLEC8, SIN3B, SIPA1, SIRT7, SLC35C1, SLC37A4, SMAD3, SMAP1, SOCS1, SOCS3, SOS1, SPI1, SPINK5, SPNS2, SPRED1, SPTA1, SRGN, ST6GAL1, STAT5A, STX11,
SYK, TBK1, TBXT, TCIRG1, TET1, TET2, THBS1, TIMP1, TIMP2, TLR5, TLX1, TMC6, TNF, TNFAIP3, TNFRSF11A, TNIP1, TOMM5, TP53, TRAF2, TREM1, TRIB1, TWSG1, UNC13D, USP21, USP25,
VCF1, VTCN1, WAS, WDR1, WDR37, ZBTB46, ZDHHC13, ZEB1, ZFP36, ZFP36L2, ZFPM1
